WP_REGULATION_OF_CYTOTOXIC_T_CELL_RESPONSES_BY_MALAT1_MIR_15_16_CIRCUIT
Homo sapiens, MSigDB 2026.2.Hs, WikiPathways

Regulation of cytotoxic T cell responses by Malat1 miR 15 16 circuit

Exact source: WP5489

Members (12):
CD247, CD80, CD3E, CD28, SPN, CD3G, CD86, BCL2, MALAT1, CD3D, IL2, CD27
